Organism: Homo sapiens
Source: miEAA, miRTarBase mature

microRNAs (54):
- hsa-miR-2467-3p
- hsa-miR-1262
- hsa-miR-650
- hsa-miR-4514
- hsa-miR-3122
- hsa-miR-211-3p
- hsa-miR-6883-5p
- hsa-miR-3612
- hsa-miR-940
- hsa-miR-15b-3p
- hsa-miR-6505-5p
- hsa-miR-28-5p
- hsa-miR-6769a-5p
- hsa-miR-6513-5p
- hsa-miR-4660
- hsa-miR-4756-5p
- hsa-miR-216a-3p
- hsa-miR-887-5p
- hsa-miR-30c-2-3p
- hsa-miR-6769b-5p
- hsa-miR-4739
- hsa-miR-6736-5p
- hsa-miR-6785-5p
- hsa-miR-450a-1-3p
- hsa-miR-4441
- hsa-miR-6893-5p
- hsa-miR-6089
- hsa-miR-1321
- hsa-miR-3681-3p
- hsa-miR-26a-5p
- hsa-miR-27a-3p
- hsa-miR-6748-5p
- hsa-miR-186-5p
- hsa-miR-363-5p
- hsa-miR-6808-5p
- hsa-miR-6511a-5p
- hsa-miR-6804-5p
- hsa-miR-149-3p
- hsa-miR-7106-5p
- hsa-miR-27b-3p
- hsa-miR-1910-3p
- hsa-miR-6788-5p
- hsa-miR-4692
- hsa-miR-1827
- hsa-miR-30c-1-3p
- hsa-miR-6799-5p
- hsa-miR-4270
- hsa-miR-4701-3p
- hsa-miR-4728-5p
- hsa-miR-6134
- hsa-miR-128-3p
- hsa-miR-6745
- hsa-miR-3913-5p
- hsa-miR-6754-5p

microRNA set: RETREG2
